GO term: pyrimidine ribonucleoside monophosphate metabolic process
Species: Bos taurus
Database: Gene Ontology annotations
Description: The chemical reactions and pathways involving pyrimidine ribonucleoside monophosphate, a compound consisting of a pyrimidine base linked to a ribose sugar esterified with phosphate on the sugar.
Identifier: GO:0009173
Synonyms: pyrimidine ribonucleoside monophosphate metabolism
Parent terms: is a pyrimidine nucleoside monophosphate metabolic process
Child terms with annotated genes: pyrimidine ribonucleoside monophosphate biosynthetic process (10); pyrimidine ribonucleoside monophosphate catabolic process (4); CMP metabolic process (8); TMP metabolic process (1); UMP metabolic process (11)
Aspect: biological process
Evidence codes: IEA electronic annotation

Genes annotated directly (1):
- CDA (cytidine deaminase): involved in, IEA

Further genes annotated to more specific terms (11):
UCK1, UMPS, DPYD, UCKL1, DCK, UPB1, UPP1, DHODH, UCK2, UPP2, CAD
